# Acetylpromazine

Organism: Homo sapiens
Source: DSigDB
Evidence: text mining of abstracts

Genes named with it (1):
- HBB (hemoglobin subunit beta): PMID 22740543, 21214710, 20230561, 24734296, 23035903
